Organism: Caenorhabditis elegans
Source: Alliance of Genome Resources disease annotations
Evidence codes: IEA electronic annotation

Associated genes (1):
- Y54G11A.9 (Core domain-containing protein): implicated via orthology, IEA based on ISCA2 (Hsa)

Disease: multiple mitochondrial dysfunctions syndrome 4
A multiple mitochondrial dysfunctions syndrome that is characterized by normal development for the first months of life, followed by progressive loss of motor and social skills with hypotonia, spasticity, and nystagmus, resulting in death in early childhood, and has material basis in autosomal recessive inheritance of homozygous or compound heterozygous mutation in the iron-sulfur cluster assembly 2 gene on chromosome 14q24.
Identifier: DOID:0080136
Synonyms: ISCA2-related condition; MMDS4
Parent terms: is a autosomal recessive disease; is a multiple mitochondrial dysfunctions syndrome
